autosomal recessive pyridoxine-refractory sideroblastic anemia 3
Xenopus laevis, Alliance of Genome Resources disease annotations

A sideroblastic anemia that is characterized by homozygous or compound heterozygous mutation in the GLRX5 gene on chromosome 14q32.

Identifier: DOID:0080343
Synonyms: pyridoxine-refractory sideroblastic anemia 3; SIDBA3; sideroblastic anemia-3
Parent terms: is a autosomal recessive disease; is a sideroblastic anemia
Evidence codes: IEA electronic annotation

Associated genes (2):
- glrx5.L (glutaredoxin 5 L homeolog): implicated via orthology, IEA based on GLRX5 (Hsa)
- glrx5.S (glutaredoxin 5 S homeolog): implicated via orthology, IEA based on GLRX5 (Hsa)
